DNA replication-dependent chromatin assembly
Macaca mulatta, Gene Ontology annotations

The formation of nucleosomes on newly synthesized DNA, coupled to strand elongation.

Identifier: GO:0006335
Parent terms: is a chromatin organization
Aspect: biological process
Evidence codes: IBA biological aspect of ancestor; IEA electronic annotation

Genes annotated directly (4):
- ASF1A (anti-silencing function 1A histone chaperone): involved in, IBA; IEA
- ASF1B (anti-silencing function 1B histone chaperone): involved in, IEA; IBA
- NASP (nuclear autoantigenic sperm protein): involved in, IBA; IEA
- CHAF1A (chromatin assembly factor 1 subunit A): involved in, IBA; IEA

Genes annotated directly: involved in, IEA (4):
- UBN1 (ubinuclein 1)
- CHAF1B (chromatin assembly factor 1 subunit B)
- CABIN1 (calcineurin binding protein 1)
- HAT1 (histone acetyltransferase 1)
